high-density lipoprotein particle assembly
Rattus norvegicus, Gene Ontology annotations

The non-covalent aggregation and arrangement of proteins and lipids to form a high-density lipoprotein particle.

Identifier: GO:0034380
Synonyms: HDL assembly
Parent terms: is a plasma lipoprotein particle assembly
Aspect: biological process
Evidence codes: IBA biological aspect of ancestor; IEA electronic annotation; ISO sequence orthology; ISS sequence or structural similarity

Genes annotated directly (6):
- Abca1 (ATP binding cassette subfamily A member 1): involved in, IEA; ISO
- Abca7 (ATP binding cassette subfamily A member 7): involved in, ISS; ISO
- Apoa1 (apolipoprotein A1): involved in, ISO
- Apoa2 (apolipoprotein A2): involved in, ISO
- Apoe (apolipoprotein E): involved in, ISS; ISO
- Apom (apolipoprotein M): involved in, IBA; ISO
